Term: tongue
Species: Homo sapiens
Database: TISSUES (Jensen lab), knowledge channel; confidence from 1 to 5
Description: A fleshy movable process of the floor of the mouths of most vertebrates that bears sensory end organs and small glands and functions especially in taking and swallowing food and in humans as a speech organ.
Identifier: BTO:0001385
Parent terms: is a sense organ; part of mouth
Child terms with annotated genes: tongue epithelium (1)
Aspect: BrendaTissueOBO

Genes annotated directly: confidence 4, UniProtKB-RC (462):
A4GALT, AASDHPPT, ABCA13, ABCB8, ABCD4, ABRAXAS2, ABTB3, ACAD11, ACAP2, ACSS1, ACSS2, ACTN1, ACTR2, ACTR6, ADAM15, ADCY4, ADGRF1, ADGRF4, AGPS, AK2, ALAD, ALDH3A1, ALG11, ALOX15, ALS2CL,
AMDHD2, AMPD1, ANP32E, AP2S1, ARB2A, ARHGAP24, ARHGAP36, ARHGEF19, ARHGEF37, ARID5B, ARL11, ARRDC2, ASAP3, ASB15, ASB16, ASB18, ATAD3A, ATP13A4, ATP13A5, ATP2A1, B2RA73_HUMAN, B4DKV0_HUMAN, B4DLE8_HUMAN, B4GALNT3, BAG3,
BBS12, BCL10, BCL2L11, BEST3, BLOC1S3, BMAL2, BTN3A2, BUB1B, BUB3, C15orf62, CA13, CAPS2, CASP3, CAST, CCDC88B, CDC50B, CDH1, CDH3, CDK6, CDYL, CEACAM6, CENPE, CENPP, CHRNA1, CHRNG,
CLCA2, CLEC4F, CNFN, CNOT8, CORO6, CORO7, CORO7-PAM16, CPT1B, CREB3L2, CREG1, CRIPT, CRYBG2, CRYBG3, CSTA, CUX1, CXCL16, CYP4F2, CYP4F3, DDIT4L, DENND6A, DIS3L, DLX2, DPH2, DPY19L4, DSG3,
DST, DTX3L, DYM, DYNAP, E4F1, EDAR, EIF2AK1, EMP1, EMP2, EOGT, EPHA4, EPHB1, EPS8, ERVMER34-1, ESYT1, EXOC8, EXT1, FABP5, FADS2, FAM120B, FAM13A, FBH1, FES, FETUB, FGFBP1,
FHL1, FOSL2, FOXP1, FOXP2, FPGT, FREM2, GFM1, GINS4, GJB7, GLYR1, GNAL, GNAS, GNE, GNPTG, GORASP1, GORASP2, GPC1, GPR155, GRHL3, GSDMA, GSN, GUCY1B1, H0YNI0_HUMAN, H2AC18, H2AZ1,
H2BC18, H2BC26, HADHB, HDAC2, HES2, HLCS, HPS3, IL20RB, IP6K3, IQSEC2, IRF6, ITGBL1, ITPRID2, JMJD7, JPT2, JTB, KCNJ5-AS1, KDM1B, KIAA0753, KIF16B, KIF20A, KIF4A, KIFBP, KIFC3, KITLG,
KLF4, KLHL34, KLHL40, KRT1, KRT13, KRT15, KRT17, KRT76, KRT78, KRT84, LARP4, LCLAT1, LCN1, LIMS1, LMNTD1, LRRC8E, LRRN4CL, LSP1, LTK, LY6D, LYPD2, LYRM1, LYSMD4, LZIC, MACC1,
MALSU1, MAML3, MAP3K13, MAP3K8, MAVS, MBOAT1, MCU, MDM2, MEIS2, MFAP5, MIA2, MIA3, MIB2, MLPH, MMP14, MMS19, MOAP1, MPHOSPH9, MPZL2, MPZL3, MR1, MRE11, MRPL58, MRPS27, MTF2,
MTRF1L, MTX3, MYBPC1, MYL11, MYLK3, NAGPA, NCEH1, NDRG1, NDUFAF2, NECTIN2, NEDD1, NFE2L2, NIPAL1, NIPAL4, NKX2-8, NLRX1, NPEPPS, NR2C1, NUDT7, NUDT8, OIT3, OR10A4, OR10A5, OR5P2, OR5P3,
OR8B8, OR8D1, OR8D2, OS9, OSBPL9, OTUD4, P3H2, PALLD, PAXIP1, PCCA, PCSK5, PDE2A, PDE4C, PERM1, PERP, PGM2L1, PGRMC2, PID1, PIK3IP1, PINLYP, PITX2, PKP3, PLA2G2A, PLA2G4B, PLA2G4C,
PLA2G4E, PLAG1, PLEKHG6, PLS1, PNP, PODN, POF1B, POLR3B, POLR3E, POMP, PPARGC1B, PPFIBP2, PPP2R3A, PPP2R5A, PPP3CC, PRMT2IP, PROM2, PRSS36, PSEN1, PSMD12, PTK7, PTPN12, PYGM, QTRT2, RAB22A,
RAB33B, RAB35, RABGGTA, RALGAPB, RAN, RAPGEFL1, RARG, RBL1, RBM43, RBP1, RETREG3, RHCG, RNASE10, RNF111, RNF4, RNF43, RNPS1, RPL27A, RPS16, RPS25, RPS27, RPS5, RSRC1, S100A8, SACK1G,
SBNO2, SBSN, SCAMP2, SCGB1A1, SCIN, SCMH1, SCP2, SDF4, SDHA, SEMA4A, SENP6, SERPINB1, SERPINB13, SF3B5, SFT2D2, SGMS2, SH2B1, SH2D3A, SHQ1, SIRT3, SLC19A1, SLC22A3, SLC26A2, SLC27A3, SLC37A2,
SLC39A11, SLC45A3, SLC4A11, SLC7A11, SLC7A8, SLPI, SLTM, SMIM19, SMYD4, SOD2, SOX7, SPG11, SPRED1, SPRR1B, SPRR2A, SPRR2D, SPRR3, SPTSSA, SSU72, ST6GALNAC3, STAT2, STAT6, STXBP3, STXBP4, SUCLA2,
SUV39H1, SYNE1, SYNE2, TAF15, TAFA2, TAX1BP1, TAX1BP3, TCAIM, TECR, TFAM, TGFBR3, TGIF2, TGM3, THEM5, THNSL2, TICRR, TIGD6, TIMM8A, TJP3, TMBIM1, TMEM131L, TMEM147, TMEM154, TMEM167B, TMEM268,
TMEM87B, TMPRSS11A, TMPRSS11F, TMPRSS2, TMX3, TNFRSF10A, TNFRSF1A, TNFSF11, TNNC2, TPD52, TPM1, TPM4, TRAFD1, TSHZ2, TUFT1, TYW5, UBL3, UBR3, UEVLD, UGT1A8, ULK3, UNG, USH1G, USP13, UVRAG,
VCAM1, VPS26A, VPS35L, VPS53, VWA2, WDR36, WDR44, WDR81, WIPF2, WNT5A, XIRP1, XIRP2, XKRX, YWHAZ, ZBTB40, ZBTB49, ZFP90, ZNF185, ZNF197, ZNF211, ZNF233, ZNF256, ZNF280C, ZNF335, ZNF440,
ZNF480, ZNF484, ZNF543, ZNF551, ZNF569, ZNF572, ZNF624, ZNF704, ZNF780A, ZNF827, ZNF852, ZRANB3
